Compound: GW407323A
Species: Homo sapiens
Database: Probes & Drugs

Targets (26):
- TNIK (TRAF2 and NCK interacting kinase): inhibitor; biochemical pActivity 7.23
- MARK4 (microtubule affinity regulating kinase 4): inhibitor; biochemical pActivity 5.79
- MYLK3 (myosin light chain kinase 3): inhibitor; biochemical pActivity 7.76
- DYRK1A (dual specificity tyrosine phosphorylation regulated kinase 1A): inhibitor; biochemical pActivity 6.96
- CSNK2A2 (casein kinase 2 alpha 2): inhibitor; biochemical pActivity 6.46
- CSNK2A1 (casein kinase 2 alpha 1): inhibitor; biochemical pActivity 6.7
- TTK (TTK protein kinase): inhibitor; biochemical pActivity 5.67
- TP53RK (TP53 regulating kinase): inhibitor; biochemical pActivity 5.71
- CDC7 (cell division cycle 7): inhibitor; biochemical pActivity 6.04
- CDK17 (cyclin dependent kinase 17): inhibitor; biochemical pActivity 5.69
- AVPR1A (arginine vasopressin receptor 1A): biochemical pActivity 7.11
- TBK1 (TANK binding kinase 1): biochemical pActivity 5.93
- PRKD2 (protein kinase D2): inhibitor; biochemical pActivity 6.09
- PRKD3 (protein kinase D3): inhibitor; biochemical pActivity 5.95
- CDK5 (cyclin dependent kinase 5): inhibitor; biochemical pActivity 5.98
- CLK4 (CDC like kinase 4): inhibitor; biochemical pActivity 7.06
- CDK16 (cyclin dependent kinase 16): inhibitor; biochemical pActivity 6.33
- CSNK2A3 (casein kinase 2 alpha 3): inhibitor; biochemical pActivity 6.7
- AAK1 (AP2 associated kinase 1): inhibitor; biochemical pActivity 6.77
- BMP2K (BMP2 inducible kinase): inhibitor; biochemical pActivity 7.13
- CLK1 (CDC like kinase 1): inhibitor; biochemical pActivity 6.48
- CDK2 (cyclin dependent kinase 2): inhibitor; biochemical pActivity 6.14
- NNT (nicotinamide nucleotide transhydrogenase): inhibitor; biochemical pActivity 6.01
- CDKL5 (cyclin dependent kinase like 5): inhibitor; biochemical pActivity 7.13
- NQO2 (N-ribosyldihydronicotinamide:quinone dehydrogenase 2): inhibitor; biochemical pActivity 6.13
- AVPR2 (arginine vasopressin receptor 2): biochemical pActivity 6.78
